GO term: response to estrogen
Species: Gallus gallus
Database: Gene Ontology annotations
Description: Any process that results in a change in state or activity of a cell or an organism (in terms of movement, secretion, enzyme production, gene expression, etc.) as a result of stimulus by an estrogen, C18 steroid hormones that can stimulate the development of female sexual characteristics.
Identifier: GO:0043627
Synonyms: response to estrogen stimulus; response to oestrogen stimulus
Parent terms: is a response to hormone
Child terms with annotated genes: cellular response to estrogen stimulus (12)
Aspect: biological process
Evidence codes: IBA biological aspect of ancestor; IDA direct assay; IEA electronic annotation

Genes annotated directly (5):
- RBP4 (retinol binding protein 4): involved in, IDA PMID:7748490
- CITED4 (Cbp/p300 interacting transactivator with Glu/Asp rich carboxy-terminal domain 4): involved in, IDA PMID:11581164; IBA; IEA
- PGR (progesterone receptor): involved in, IDA (part of stromal cell of ovary; part of oviduct smooth muscle) PMID:8300755
- OVAL (ovalbumin (SERPINB14)): involved in, IDA PMID:6329659
- ZNF366 (zinc finger protein 366): involved in, IBA; IEA

Genes annotated directly: involved in, IEA (13):
- GHRL (ghrelin/obestatin prepropeptide)
- GHRHR (growth hormone releasing hormone receptor)
- SLC34A2 (solute carrier family 34 member 2)
- KRT24 (keratin 24)
- TRIM25 (tripartite motif containing 25)
- BCAS3 (BCAS3, microtubule associated cell migration factor)
- GATA3 (GATA binding protein 3)
- KMT2D (lysine methyltransferase 2D)
- ASH2L (ASH2 like histone lysine methyltransferase complex subunit)
- EP300 (E1A binding protein p300)
- LOC107050492 (glutathione S-transferase 2-like)
- WBP2 (WW domain binding protein 2)
- ESR1 (estrogen receptor 1)

Further genes annotated to more specific terms (9):
- AR (androgen receptor)
- ARID5A (AT rich interactive domain 5A (MRF1-like))
- CDK12 (cyclin dependent kinase 12)
- CRHBP (corticotropin releasing hormone binding protein)
- OCSTAMP (osteoclast stimulatory transmembrane protein)
- RARA (retinoic acid receptor alpha)
- SFR1 (SWI5 dependent homologous recombination repair protein 1)
- SFRP1 (secreted frizzled related protein 1)
- TRIM24 (tripartite motif containing 24)
